Organism: Homo sapiens
Source: miEAA, GO Annotations indirect mature

microRNAs (7):
- hsa-miR-186-5p
- hsa-miR-193b-3p
- hsa-miR-23b-3p
- hsa-miR-26b-5p
- hsa-miR-320a-3p
- hsa-miR-340-5p
- hsa-miR-378a-3p

microRNA set: delta(3,5)-delta(2,4)-dienoyl-CoA isomerase activity (GO:0051750)
